Organism: Homo sapiens
Source: miEAA, miRTarBase mature

microRNAs (14):
- hsa-miR-147a
- hsa-miR-3187-3p
- hsa-miR-335-5p
- hsa-miR-3650
- hsa-miR-3911
- hsa-miR-4257
- hsa-miR-4529-5p
- hsa-miR-574-5p
- hsa-miR-616-3p
- hsa-miR-644a
- hsa-miR-663b
- hsa-miR-6847-5p
- hsa-miR-6867-5p
- hsa-miR-7108-5p

microRNA set: CARNS1
